Organism: Sus scrofa
Source: Gene Ontology annotations
Aspect: biological process
Evidence codes: IBA biological aspect of ancestor; IEA electronic annotation

Genes annotated directly (3):
- LRP4 (LDL receptor related protein 4): involved in, IEA
- NLGN1 (neuroligin 1): involved in, IEA
- NLGN3 (neuroligin 3): involved in, IBA

Further genes annotated to more specific terms (1):
CDH2

GO term: postsynaptic membrane assembly
The aggregation, arrangement and bonding together of a set of components to form a postsynaptic membrane, a specialized area of membrane facing the presynaptic membrane on the tip of the nerve ending and separated from it by a minute cleft (the synaptic cleft).
Identifier: GO:0097104
Synonyms: post-synaptic membrane assembly
Parent terms: is a postsynaptic membrane organization; is a membrane assembly; part of postsynapse assembly
Child terms with annotated genes: neuroligin clustering involved in postsynaptic membrane assembly (1)
